NCI-H647
Homo sapiens, Harmonizome dataset COSMIC Cell Line Gene Mutation Profiles

Human non-small cell lung adenosquamous carcinoma cell line, established from a 56 years old caucasian male. (BRENDA Tissue and Enzyme Source Ontology, BTO_0005294)

Set type: cell line
Association: gene-cell line associations by mutation of gene in cell line
Measurement: gene mutation by data aggregation

Genes (467):
NFX1, TPTE, MAN2A1, PLK1, TRIM33, KEL, NUP98, CFHR1, ITIH6, HMCN1, TBX22, DDX19B, HSPA6, IL17RD, DPAGT1, KRT20, PDCD11, NPL, DNAH9, DYSF, DHCR7, YIPF2, CCIN, B4GALNT1, GNL1,
OR8S1, GPR158, CBLC, TCHH, OSBPL6, CDH23, SVIL, PROM1, KIF2B, CRYBG2, LILRA6, KPNA7, OR5AU1, PLXNA2, ACE, EDA, PREX2, IL4R, SHROOM3, ZNF227, FCRL5, SLC25A27, NUTM2F, RNF217, CASR,
ZNF223, MAP2K2, CPD, HYDIN, PCDHB10, FOXM1, ANKRD36C, CORIN, ZNF358, KCNC1, PKHD1L1, MYO9A, TNFAIP3, DRC1, MYH2, SHB, QKI, TRIM14, CFAP100, TNNI3K, TRPV6, BRSK2, ANKRD30B, TMPRSS15, KIDINS220,
FZD9, VSIG10, GK2, PNLIPRP3, IBTK, CGA, MED12L, TRPM6, HOOK3, CCDC88C, GBX2, USH2A, AKAP9, PTPN4, ZNF433, NAV3, HERC2, SYT4, KMT2A, PXN, ADGRG4, CYP7A1, MAEL, ELAC1, OR4A15,
WNT5B, ARFGEF3, OR2A14, PIWIL1, UBR2, UTP14A, SMC5, TDP1, ITPR3, DOCK9, MAP3K14, PTPN23, MC3R, HARS1, ZNF347, MYH4, PNRC2, UMPS, SLPI, IDE, PYROXD1, DMTF1, CDH15, RERE, ZFPM2,
PDE11A, FRMD6, LIN9, PC, FAT4, EML6, WHR1, TNS4, GAS2L3, ZBTB1, LCN12, DNAJC3, PIK3C2G, HLA-C, PITPNM3, COL22A1, THBS2, CDH5, PTDSS1, CDKL2, ADCY1, CARD10, SLC10A4, PAF1, FZD7,
RSBN1, MARCHF11, PAPPA2, GRB10, NWD1, HBB, FCRLA, KCNB2, SPAG17, FOXJ2, RELN, OR10K2, TRDN, GALNT1, TDRD6, TMEM255B, MANBA, POLRMT, GP5, DTHD1, ADGRL4, ZIC4, FLT4, INSIG1, UFL1,
FGFR2, ATRN, MYO9B, ZNF112, OR8J3, DNAH6, MMRN1, OPRL1, HSPG2, CLUH, TEX14, LHFPL5, BTBD7, PKHD1, TMEM175, FLNC, DEFB114, GART, KYAT3, CCDC148, NLRP8, CD82, NUDCD1, GANAB, FNDC3A,
FGF14, SLITRK6, OTOF, HNRNPH3, HMGB1P1, ASXL3, LRFN5, TP53, OR2L1P, PARL, SYNE2, HTR2B, SYNE1, PCDHA4, RANBP17, PHGDH, MUC12, LILRB3, MVK, EPCAM, PRSS16, TOE1, RANBP10, FAM149A, SDK2,
FRMD4A, TMEM132A, CCDC141, ZBTB3, ANKRD23, WDFY4, MAST3, DCAF8, DIP2C, TRRAP, LANCL2, CCDC175, WWC3, KEAP1, NOC3L, FARP1, CNGA2, DAPK2, OR4C3, NBL1, DACH2, PDE4A, SRMS, GPC4, OBSL1,
OCA2, CHPF2, DNAH11, OR51E1, JCAD, OR8K3, ALX3, FRS3, ZDHHC14, ZMYM6, BSPH1, HEXA, GRB7, KRAS, AK9, MCAM, SETD3, PTGR2, SCN2A, LMNA, GPR31, APOL5, HERC3, CCDC86, SRRT,
PLPPR5, ZNF536, EDEM3, DOP1B, ZNF418, SLC2A12, RNF25, CEACAM16, BSDC1, ALDH1A2, AHCTF1, PDE3A, MUC3B, ATP10B, GUCY2C, EGR1, DOCK11, ZNF407, NAT9, MMP17, ESD, CHST15, CLCN1, MSH3, GLI3,
GNA11, CFAP36, PRXL2B, SLC27A2, MAST4, FBXO38, PDLIM3, HCAR1, CCDC88B, DEFB121, PPP2R2A, RRBP1, SEC24B, CDH24, FAM86C1P, CIMAP1C, NALCN, NLRP7, STIM1, ATAD2, SPTBN5, TMEM102, RERGL, MUC16, MUC6,
SLC4A10, HSPA14, ARHGAP10, TMEM163, ESPL1, SPRR2D, NOL6, JARID2, EHBP1, FOXC1, OPA1, JCHAIN, BIRC6, ST8SIA6, MYH1, OR51F2, CACNA1H, NSF, CELSR3, CRNKL1, ARSB, WDR11, E2F1, SIRPB2, PEX1,
SETBP1, MTMR10, ZNF556, HIBADH, LRATD1, SLITRK1, TERF1, HK1, DCUN1D4, PGBD5, ARHGAP33, KRTAP25-1, SLX4, FMN2, BTAF1, SLCO5A1, MAP2K3, OR5B12, NLRP2, USP18, MRPS24, GAS6, TREML4, CD101, FTL,
OVCH1, TESPA1, KLF1, OTUB1, KRTAP5-10, FAN1, MTMR8, CENPF, LRRFIP2, DNAH10, TRPM5, TBC1D22A, MED13, ABCA5, VCAN, ZNF695, EML1, RAD54L, OTUD6A, KLHL3, CDH22, GRM4, NPBWR2, SLC7A11, ZNF518A,
ROBO1, INSYN2B, SEL1L3, H2AC8, FAM90A1, ITPKB, NECTIN2, OR10G7, CCDC33, RPS6KA6, DOK3, EDEM2, DKK2, EIF3A, ANKRD40, ZBTB46, CEL, KNDC1, ZNF385D, PIDD1, LUZP2, RBM34, FLI1, TBC1D29P, RTN1,
CCDC17, GNB1, GCLC, MAP1B, DGKI, ZC3H14, LIPF, WDR81, PNLIPRP1, MTERF2, USO1, RBFOX1, SPINK5, PARP4, SDS, GPAM, LRP1B, SAP130, PHF21A, PLEKHM3, DSCAM, KIRREL2, TTN, TIMM50, DNAH7,
SPATA31F1, MUC3A, VWF, ZNF426, ABCA2, MTA1, IRS4, MAPK4, USP1, ATP10D, SSRP1, SMPD4, ZNF697, GTF2E1, LIG1, MUC4, OCEL1
